Organism: Homo sapiens
Source: miEAA, miRBase Seed family mature

microRNAs (1):
- hsa-miR-6081

microRNA set: GGAGCAG
